Gene list: 19643001-Table2
Species: Homo sapiens
Database: Enrichr library GeneSigDB
Study: PMID:19643001
Set type: gene signatures transcribed from tables of published papers
Resource: https://pubmed.ncbi.nlm.nih.gov/22110038/

Genes (9):
CAV3, CST3, CYP27A1, ENO3, LRRC20, PGP, RGD1306959, RGD1307279, TNFAIP1
